Organism: Homo sapiens
Source: ChEA3 tissue library, liver
Content: genes co-expressed with the factor in samples of this tissue

Co-expressed genes (300):
CTSH, SHANK2, RNF19A, RNPC3, CNTNAP2, NADSYN1, CXCL6, KANSL1L, WWP1, AQP1, SORBS2, MAP3K13, ITIH2, ZDHHC23, SLCO1A2, CLDN1, A1CF, F5, PURA, SPATA13, SLC30A10, PKHD1, SPP1, ZBTB20, RP11-351N4.4,
ZKSCAN1, ANKHD1, ERBB3, LIN7A, RP11-157E21.3, SLC17A4, XYLB, TSHZ2, HNF4G, ITPR2, DRC3, AR, MT-ND3, KIAA1671, SCTR, ABCA6, SPEF2, RALGAPA2, SLC22A25, TAS2R41, ZNF33A, NFIB, AVIL, AL354822.1, OR52E3P,
GOLGA2P5, ZMAT1, ABCB11, GATAD1, STAU1, KNG1, NFIA, NEURL3, DCDC2, PSD3, ANKRD46, FYTTD1P1, SHTN1, PROX1, PIK3C2G, RNFT1P2, PTGFR, NOVA2, EEPD1, ZFHX3, LMBRD2, SLC47A1P1, FGD4, FOXB2, SKOR2,
POU3F2, PAWR, STUM, RAPGEF5, PPARA, PCDHGC4, RP11-568K15.1, ZNF252P, CLDN9, RPL18AP14, L3MBTL4, TSHZ1, FAM8A1, BAAT, ELK4, FAM120C, ZNF33B, AC004022.8, AQP9, PHLPP1, KCTD3, OR7E96P, SRD5A1, WASL, KLHDC10,
NHLRC2, CFAP221, MT-CO2, ATXN2, TMEM156, GAREM1, RPL12P20, ZFP36L1, POU3F3, AC112229.1, MTSS1, CPT1A, SIK2, PITPNM3, FEZF2, HMGB3, HOOK1, SOX5, DEPDC5, KRT19P4, AKAP9, LDLRAD4, ZNF280D, RAB3IP, STOX2,
CDK14, ZNF704, B4GALNT2, HOMER2, KLF12, DENND11, FBXO15, ARID4A, MIA3, CFH, CGNL1, CTD-2014N11.3, CYP3A5, RPL5P4, FBXW11P1, MPHOSPH8, RP11-440D17.5, RPS15AP10, SERPIND1, RAD50, RP1-91J24.1, CPEB2, PIK3AP1, RP11-424I3.1, PTH2R,
RP11-344P13.3, USF3, SCLY, LIMCH1, ZNF37A, NR5A2, IL18BP, RALGPS2, EPS8, NUMA1, DDX10P1, RSF1, GPAM, ERVFRD-3, ELOA2, GPLD1, PHACTR4, SLC6A1, PDZD8, ATRN, APOL6, RP13-36G14.3, SULT1C4, RNF169, PAH,
SCYL3, RP11-407P18.1, ZNF397, INSR, LGALS8, RMDN1, LRP6, ATXN7, MT-ND4L, AC005154.8, MUC3A, ALDH3A2, SH2D3A, CYP4V2, CFAP90, CUX2, ZNF281, TRIM56, SLC10A5, MTND1P14, ANKRD12, HIP1R, HSP90B2P, ANXA9, KLF3P1,
FMO4, NAPEPLD, SMG7, HNMT, ATP2B2, RP11-459D22.1, EPHX1, SEPHS2, TRIM26, ARAP1, ST6GAL1, TMEM184A, ABCA8, RGS4, HSD17B11, MT-ND1, ALDH1A1, TSPAN7, TMEM170B, ALDH5A1, ZBTB37, PLPPR1, CAPN5, RP11-515C16.1, GSG1L,
VPS26BP1, PCDHGA2, NCOA2, MYO1B, ZIC5, WNK2, MAP3K2, SP8, DUSP3, TRMT9B, TAB3P1, MTCYBP23, SCAPER, MTCL1, LACRT, CFHR5, LENG8, CEP70, RP11-404G16.2, TSHR, ACOX1, RNF213, RP11-5N19.3, GTF2I, GABRE,
FAM47E, CFAP57, B3GALT2, CLMN, UBD, CCDC125, HSD17B4, PMEPA1, RAPH1, MYF5, ANKRD26, QRSL1P1, SLC1A2, MYH14, UNC5CL, SPDYE16, ABCA9, SLC38A11, SEPSECS, RP11-476I15.5, EHHADH, PTPN3, LARP4, PCDHB14, HNF1B,
FMO5, RP11-791G16.2, MT-CYB, ADAM1A, CNTLN, DSG1, CTC-571O20.1, CTD-2265D6.2, HMGCS2, TMEM270, ZCCHC2, EEF1B2P5, RP3-508D13.1, HRG, RP11-445P17.6, SLC13A1, ERVW-1, FGD6, PLEKHA5, ENTPD5, GABBR1, Z95704.3, AC068279.3, SLC4A3, RBM17P4

Transcription factor: ONECUT2 (one cut homeobox 2)
